# Mouse Motor Cortex-cluster-Sncg+ Calb1+ GABAergic Neuron 1

Organism: Mus musculus
Source: Enrichr library Azimuth 2023
Set type: marker genes of a cell type
Resource: https://azimuth.hubmapconsortium.org/

Genes (9):
- Megf10 (multiple EGF-like-domains 10)
- Calb1 (calbindin 1)
- Oxr1 (oxidation resistance 1)
- Adarb2 (adenosine deaminase, RNA-specific, B2)
- Ror1 (receptor tyrosine kinase-like orphan receptor 1)
- Cadps2 (Ca2+-dependent activator protein for secretion 2)
- Sncg (synuclein, gamma)
- Cnr1 (cannabinoid receptor 1)
- Lsamp (limbic system-associated membrane protein)
